Phenotype: abnormal sweet taste sensitivity
Species: Mus musculus
Database: Mouse Genome Informatics, Mammalian Phenotype annotations of single-gene genotypes
Description: changes in the ability to perceive a particular flavor or suggestion of something sweet by the chemoreceptors of the gustatory system
Identifier: MP:0004209
Parent terms: is a abnormal taste sensitivity

Genes whose perturbation gives this phenotype (9):
- Calhm3 (calcium homeostasis modulator 3): Calhm3<em1Jkf>/Calhm3<em1Jkf> PMID:29681531
- Rgs21 (regulator of G-protein signalling 21): Rgs21<tm1.2Dski>/Rgs21<tm1.2Dski> PMID:29701767
- Cnr1 (cannabinoid receptor 1): Cnr1<tm1Map>/Cnr1<tm1Map> PMID:20080779
- Trpm5 (transient receptor potential cation channel, subfamily M, member 5): Trpm5<tm1Csz>/Trpm5<tm1Csz> PMID:12581520; Trpm5<tm1Sdmk>/Trpm5<tm1Sdmk> PMID:16355226
- Pou2f3 (POU domain, class 2, transcription factor 3): Pou2f3<tm1Abek>/Pou2f3<tm1Abek> PMID:21572433
- Tas1r3 (taste receptor, type 1, member 3): Tas1r3<tm1Rfm>/Tas1r3<tm1Rfm> PMID:12869700; Tas1r3<tm1Csz>/Tas1r3<tm1Csz> PMID:14636554
- Tas1r2 (taste receptor, type 1, member 2): Tas1r2<tm1Csz>/Tas1r2<tm1Csz> PMID:14636554; Tas1r2<tm1Keiw>/Tas1r2<tm1Keiw> PMID:20965149
- Gnat3 (G protein subunit alpha transducin 3): Gnat3<tm1Rfm>/Gnat3<tm1Rfm> PMID:8657284
- Plcb2 (phospholipase C, beta 2): Plcb2<tm1Dwu>/Plcb2<tm1Dwu> PMID:12581520
